iModulon: PurR-1
Species: Escherichia coli K-12
Database: iModulonDB, PRECISE 278
Regulator: PurR
Function: Purine Biosynthesis
Category: Amino Acid and Nucleotide Biosynthesis
Method: independent component analysis of RNA-seq profiles; genes with weights of opposite sign move in opposite directions

Genes (16):
- xanP (xanthine:H(+) symporter XanP): weight +0.258
- purT (phosphoribosylglycinamide formyltransferase 2): weight +0.231
- purM (phosphoribosylformylglycinamide cyclo-ligase): weight +0.214
- purE (N(5)-carboxyaminoimidazole ribonucleotide mutase): weight +0.213
- purL (phosphoribosylformylglycinamide synthetase): weight +0.196
- purK (5-(carboxyamino)imidazole ribonucleotide synthase): weight +0.191
- purH (bifunctional AICAR transformylase/IMP cyclohydrolase): weight +0.186
- purC (phosphoribosylaminoimidazole-succinocarboxamide synthase): weight +0.176
- purD (phosphoribosylamine--glycine ligase): weight +0.176
- cvpA (colicin V production protein): weight +0.159
- punC (purine nucleoside transporter PunC): weight -0.158
- ghxP (guanine/hypoxanthine transporter GhxP): weight +0.156
- purF (amidophosphoribosyltransferase): weight +0.154
- add (adenosine deaminase): weight -0.126
- purN (phosphoribosylglycinamide formyltransferase 1): weight +0.125
- purB (adenylosuccinate lyase): weight +0.090
